Organism: Homo sapiens
Source: MSigDB 2026.2.Hs, GO biological process

Members (7):
- BMPR1A (bone morphogenetic protein receptor type 1A)
- DSP (desmoplakin)
- LRP2 (LDL receptor related protein 2)
- NOG (noggin)
- POU4F1 (POU class 4 homeobox 1)
- TGFBR1 (transforming growth factor beta receptor 1)
- TGFBR3 (transforming growth factor beta receptor 3)

Gene list: GOBP_VENTRICULAR_COMPACT_MYOCARDIUM_MORPHOGENESIS
ventricular compact myocardium morphogenesis
Exact source: GO:0003223
